Organism: Mus musculus
Source: miEAA, miRWalk GO mature

microRNAs (14):
- mmu-miR-30e-5p
- mmu-miR-30b-5p
- mmu-miR-146a-5p
- mmu-miR-124-3p
- mmu-miR-30c-5p
- mmu-miR-30d-5p
- mmu-miR-125b-5p
- mmu-miR-181a-5p
- mmu-miR-34a-5p
- mmu-miR-26a-5p
- mmu-miR-30a-5p
- mmu-miR-15a-5p
- mmu-miR-16-5p
- mmu-miR-34b-5p

microRNA set: GO0061314 notch signaling involved in heart development
